# cellular response to laminar fluid shear stress

Organism: Canis lupus familiaris
Source: Gene Ontology annotations
Aspect: biological process
Evidence codes: IEA electronic annotation

Any process that results in a change in state or activity of a cell (in terms of movement, secretion, enzyme production, gene expression, etc.) as a result of a laminar fluid shear stress stimulus. Laminar fluid flow is the force acting on an object in a system where the fluid is moving across a solid surface in parallel layers.

Genes annotated directly: involved in, IEA (4):
- ASS1 (argininosuccinate synthase 1)
- KLF2 (KLF transcription factor 2)
- MAPK7 (mitogen-activated protein kinase 7)
- NFE2L2 (NFE2 like bZIP transcription factor 2)

Identifier: GO:0071499
Parent terms: is a response to laminar fluid shear stress; is a cellular response to fluid shear stress
